Compound: fluphenazine enanthate
Species: Homo sapiens
Database: DSigDB
Evidence: approved drug, PubChem bioassay activity

Targets (1):
- DRD2 (dopamine receptor D2)
